rno-miR-30c-2-3p
Rattus norvegicus, miRDB v6.0

Method: targets predicted by MirTarget, scored from 50 to 100; a score above 80 is most likely real

Predicted targets, score 80 to 90 (32):
Chrdl1, Syce2, Sesn2, Stx5, Fem1c, Osbpl7, Rassf7, Htra3, Pde6d, Fam117b, Myh8, Shisa7, Tp53inp2, Anapc7, Mmp13, Casp9, Slc1a4, Sema4g, Abr, Apmap, Taf5l1, Capn12, Atp1b4, Rnf39, Krtap16-5,
Cyb561a3, Mtarc1, Arid4a, Cd226, Ap1g1, Clic5, Ring1

Predicted targets, score 90 to 100 (12):
- Atp6v0c (ATPase H+ transporting V0 subunit C)
- Erbb4 (erb-b2 receptor tyrosine kinase 4)
- Kcnk6 (potassium two pore domain channel subfamily K member 6)
- Map4k1 (mitogen activated protein kinase kinase kinase kinase 1)
- Mme (membrane metallo-endopeptidase)
- Mtch2 (mitochondrial carrier 2)
- Pbx1 (PBX homeobox 1)
- Peli1 (pellino E3 ubiquitin protein ligase 1)
- Snapin (SNAP-associated protein)
- Spire1 (spire-type actin nucleation factor 1)
- Tshz3 (teashirt zinc finger homeobox 3)
- Tspan18 (tetraspanin 18)

Transcript models since retired from RefSeq, score 80 or more (1):
- NM_001013094
